Organism: Homo sapiens
Source: Enrichr library Rare Diseases GeneRIF ARCHS4 Predictions
Set type: genes associated with a disease
Resource: https://www.ncbi.nlm.nih.gov/gene/about-generif

Genes (200):
ABCA2, ABHD12, ABR, ACAP3, ADAM11, ADGRL1, AGAP3, AKT1S1, ANKRD52, AP2A2, AP3D1, ARHGEF11, ARHGEF17, ARHGEF2, ARHGEF25, ARL8A, ATP1A3, ATP6V0C, ATXN7L3, BCL2L2, BRSK1, BSN, BTBD2, CADM3, CALM3,
CAMKK2, CAMTA2, CBLN3, CD68, CD81, CDC42BPB, CENPB, CHMP4B, CIC, CLCN7, CLIP2, CLPTM1, CLSTN3, CNTNAP1, COL6A1, CRTC1, CTIF, CTSB, CTSD, CTSZ, CUEDC1, DAB2IP, DAGLA, DCTN1, DLG4,
DNAJB2, DNAJC5, DNM1, DOT1L, DVL3, ECM1, ENG, EPB41L3, EPN1, FAIM2, FAM168A, FAM20C, FBXL19, GAA, GABBR1, GABRD, GAK, GAS7, GDI1, GNB1, GRINA, GRN, GSK3A, HCN2, INF2,
INPPL1, INTS1, KCNC3, KCNJ9, KIAA0513, KIAA0930, KIF1A, KLC2, LAMP1, LIMK1, LRP1, LTBP3, LYNX1, MAP3K10, MAP4, MAP7D1, MAPK8IP3, MEGF8, METRNL, MGAT1, MGRN1, MINK1, MLLT1, MMP14, MPRIP,
MTCL2, MTSS2, MYO9B, NACC1, NACC2, NCDN, NCOR2, NCS1, NFIC, NFIX, NIBAN2, NISCH, NPIPA1, NPTX1, NUCB1, NXPH3, PDE4A, PDXK, PHLDB1, PHYHIP, PI4K2A, PI4KA, PIP5K1C, PKD1, PKD1P1,
PLD3, PLEKHM2, PLEKHO2, PNPLA6, PPARD, PPFIA4, PPP1R12C, PPP1R9B, PPP3R1, PRKACA, PRR12, PRR36, PRRC2A, PRRC2B, PSAP, PTMS, PTPN23, RAB35, RAB5C, RAI1, RALGDS, RAPGEF1, RIPOR1, RP11-958N24.1, RP5-1187M17.10,
RUSC2, SAMD4B, SBF1, SCAF1, SCN1B, SDF4, SELENON, SH3PXD2A, SIN3B, SIRPA, SKI, SLC12A5, SLC15A3, SLC6A17, SORBS3, SPHK1, SPTAN1, SPTBN4, SRCAP, STX1B, SYMPK, SYNGAP1, TAOK2, TBC1D9B, TEF,
TFE3, THRA, THY1, TIMP2, TLE5, TMEM151B, TMEM184B, TMEM259, TNK2, TNPO2, TOLLIP, TOM1L2, TPCN1, TSPAN4, TTYH3, TUBB4A, USF2, WBP2, ZBTB47, ZBTB7A, ZC3H7B, ZFYVE28, ZMIZ2, ZNF358, ZNF865

Set: Epilepsy progressive myoclonic type 3
